Gene list: optic disc pallor
Species: Homo sapiens
Database: Harmonizome dataset HPO Gene-Disease Associations
Description: A pale yellow discoloration of the optic disk (the area of the optic nerve head in the retina). The optic disc normally has a pinkish hue with a central yellowish depression. (Human Phenotype Ontology, HP_0000543)
Link: http://compbio.charite.de/hpoweb/showterm?id=HP:0000543
Set type: phenotype
Association: gene-phenotype associations by mapping disease genes to disease phenotypes
Measurement: association by data aggregation

Genes (56):
- PDE6G (phosphodiesterase 6G)
- NDUFA1 (NADH:ubiquinone oxidoreductase subunit A1)
- SNRNP200 (small nuclear ribonucleoprotein U5 subunit 200)
- HARS1 (histidyl-tRNA synthetase 1)
- MT-ND6 (mitochondrially encoded NADH dehydrogenase 6)
- AIPL1 (AIP like 1 HSP90 co-chaperone)
- CYP27A1 (cytochrome P450 family 27 subfamily A member 1)
- NDUFS2 (NADH:ubiquinone oxidoreductase core subunit S2)
- NDUFS4 (NADH:ubiquinone oxidoreductase subunit S4)
- NDUFAF5 (NADH:ubiquinone oxidoreductase complex assembly factor 5)
- MT-CO1 (mitochondrially encoded cytochrome c oxidase I)
- PEX1 (peroxisomal biogenesis factor 1)
- ARL2BP (ARF like GTPase 2 binding protein)
- NUBPL (NUBP iron-sulfur cluster assembly factor, mitochondrial)
- TULP1 (TUB like protein 1)
- PRCD (photoreceptor disc component)
- NDUFS1 (NADH:ubiquinone oxidoreductase core subunit S1)
- NDUFB3 (NADH:ubiquinone oxidoreductase subunit B3)
- MVK (mevalonate kinase)
- NDUFAF4 (NADH:ubiquinone oxidoreductase complex assembly factor 4)
- RBP3 (retinol binding protein 3)
- CFAP418 (cilia and flagella associated protein 418)
- MT-ND5 (mitochondrially encoded NADH dehydrogenase 5)
- PDE6A (phosphodiesterase 6A)
- NDUFAF2 (NADH:ubiquinone oxidoreductase complex assembly factor 2)
- NDUFS3 (NADH:ubiquinone oxidoreductase core subunit S3)
- CERKL (CERK like autophagy regulator)
- NR2F1 (nuclear receptor subfamily 2 group F member 1)
- MT-CYB (mitochondrially encoded cytochrome b)
- TMEM126A (transmembrane protein 126A)
- COX7B (cytochrome c oxidase subunit 7B)
- BEST1 (bestrophin 1)
- IDH3B (isocitrate dehydrogenase (NAD(+)) 3 non-catalytic subunit beta)
- NMNAT1 (nicotinamide nucleotide adenylyltransferase 1)
- MT-CO3 (mitochondrially encoded cytochrome c oxidase III)
- NDUFS6 (NADH:ubiquinone oxidoreductase subunit S6)
- FOXRED1 (FAD dependent oxidoreductase domain containing 1)
- TUBGCP6 (tubulin gamma complex component 6)
- MT-ND1 (mitochondrially encoded NADH dehydrogenase 1)
- FAM161A (FAM161 centrosomal protein A)
- MAK (male germ cell associated kinase)
- MFN2 (mitofusin 2)
- LRAT (lecithin retinol acyltransferase)
- NDUFV1 (NADH:ubiquinone oxidoreductase core subunit V1)
- NDUFAF1 (NADH:ubiquinone oxidoreductase complex assembly factor 1)
- MT-ND2 (mitochondrially encoded NADH dehydrogenase 2)
- NDUFV2 (NADH:ubiquinone oxidoreductase core subunit V2)
- ZNF513 (zinc finger protein 513)
- CNNM4 (cyclin and CBS domain divalent metal cation transport mediator 4)
- TPI1 (triosephosphate isomerase 1)
- CASK (calcium/calmodulin dependent serine protein kinase)
- MERTK (MER proto-oncogene, tyrosine kinase)
- ATXN1 (ataxin 1)
- NDUFAF3 (NADH:ubiquinone oxidoreductase complex assembly factor 3)
- NDUFA11 (NADH:ubiquinone oxidoreductase subunit A11)
- NDUFB9 (NADH:ubiquinone oxidoreductase subunit B9)
